Ossification of Posterior Longitudinal Ligament
Homo sapiens, Harmonizome dataset HuGE Navigator Gene-Phenotype Associations

Set type: phenotype
Association: gene-phenotype associations by automated GWAS curation
Measurement: genetic association by text-mining

Genes (22):
- BID (BH3 interacting domain death agonist)
- BMP2 (bone morphogenetic protein 2)
- BMP4 (bone morphogenetic protein 4)
- CCDC91 (coiled-coil domain containing 91)
- COL11A2 (collagen type XI alpha 2 chain)
- COL6A1 (collagen type VI alpha 1 chain)
- ENPP1 (ectonucleotide pyrophosphatase/phosphodiesterase 1)
- ESR1 (estrogen receptor 1)
- GDF2 (growth differentiation factor 2)
- IFNG (interferon gamma)
- IL15RA (interleukin 15 receptor subunit alpha)
- IL1A (interleukin 1 alpha)
- IL1B (interleukin 1 beta)
- LEPR (leptin receptor)
- LOC100506393
- PTH (parathyroid hormone)
- RSPO2 (R-spondin 2)
- RUNX2 (RUNX family transcription factor 2)
- TGFB1 (transforming growth factor beta 1)
- TGFBR2 (transforming growth factor beta receptor 2)
- VDR (vitamin D receptor)
- VKORC1 (vitamin K epoxide reductase complex subunit 1)
